GO term: intracellular sodium ion homeostasis
Species: Danio rerio
Database: Gene Ontology annotations
Description: A homeostatic process involved in the maintenance of a steady state level of sodium ions within a cell.
Identifier: GO:0006883
Synonyms: cellular sodium ion homeostasis
Parent terms: is a intracellular monoatomic cation homeostasis; is a sodium ion homeostasis
Aspect: biological process
Evidence codes: IBA biological aspect of ancestor

Genes annotated directly (2):
- atp1a3a (ATPase Na+/K+ transporting subunit alpha 3a): involved in, IBA
- atp1b2a (ATPase Na+/K+ transporting subunit beta 2a): involved in, IBA
